Set: Schizophreniform Disorders
Species: Homo sapiens
Database: Enrichr library DisGeNET
Set type: genes associated with a disease
Resource: https://www.disgenet.org

Genes (25):
- RIN2 (Ras and Rab interactor 2)
- CPLX1 (complexin 1)
- AVP (arginine vasopressin)
- HTR1B (5-hydroxytryptamine receptor 1B)
- APOE (apolipoprotein E)
- BDNF (brain derived neurotrophic factor)
- DIPK1A (divergent protein kinase domain 1A)
- RBM12 (RNA binding motif protein 12)
- CPLX2 (complexin 2)
- NALCN (sodium leak channel, non-selective)
- PVALB (parvalbumin)
- NCKAP5 (NCK associated protein 5)
- DRD3 (dopamine receptor D3)
- SELENBP1 (selenium binding protein 1)
- NALCN-AS1 (NALCN antisense RNA 1)
- SNAP25 (synaptosome associated protein 25)
- NTRK1 (neurotrophic receptor tyrosine kinase 1)
- DRD2 (dopamine receptor D2)
- COMT (catechol-O-methyltransferase)
- PHF8 (PHD finger protein 8)
- DRD5 (dopamine receptor D5)
- CNTNAP2 (contactin associated protein 2)
- HTR2A (5-hydroxytryptamine receptor 2A)
- GRIN1 (glutamate ionotropic receptor NMDA type subunit 1)
- NR3C1 (nuclear receptor subfamily 3 group C member 1)
